Organism: Nakaseomyces glabratus CBS 138
Source: Gene Ontology annotations
Aspect: molecular function
Evidence codes: IEA electronic annotation

Genes annotated directly (1):
- DAP1 (Dap1p): enables, IEA

Further genes annotated to more specific terms (25):
- CAGL0A00605g
- CAGL0A02948g
- CAGL0C00495g
- CAGL0C04301g
- CAGL0C05599g
- CAGL0D01716g
- CAGL0D01826g
- CAGL0D02200g
- CAGL0D02992g
- CAGL0D04620g
- CAGL0E01045g
- CAGL0E03608g
- CAGL0E04576g
- CAGL0F05269g
- CAGL0F07337g
- CAGL0G02805g
- CAGL0H06655g
- CAGL0I08195g
- CAGL0K05115g
- CAGL0K06369g
- CAGL0L03586g
- CAGL0L06578g
- CAGL0L08624g
- CAGL0M02255g
- CKB2 (casein kinase 2 regulatory subunit CKB2)

GO term: enzyme activator activity
A molecular function regulator that increases a catalytic activity.
Identifier: GO:0008047
Parent terms: is a enzyme regulator activity; is a molecular function activator activity
Child terms with annotated genes: GTPase activator activity (4); cyclase activator activity (1); peptidase activator activity (1); kinase activator activity (12); phosphatase activator activity (3); DNA polymerase processivity factor activity (1); ubiquitin-protein transferase activator activity (3)
